endothelial cell chemotaxis
Gallus gallus, Gene Ontology annotations

The directed movement of an endothelial cell guided by a specific chemical concentration gradient. Movement may be towards a higher concentration (positive chemotaxis) or towards a lower concentration (negative chemotaxis).

Identifier: GO:0035767
Parent terms: is a endothelial cell migration; is a cell chemotaxis
Aspect: biological process
Evidence codes: IEA electronic annotation

Genes annotated directly: involved in, IEA (5):
CORO1B, EGR3, CCN3, NR4A1, NRP1
